# transporter activator activity

Organism: Sus scrofa
Source: Gene Ontology annotations
Aspect: molecular function
Evidence codes: IDA direct assay; IEA electronic annotation; IGI genetic interaction

Binds to and increases the activity of a transporter.

Genes annotated directly (1):
- ATP1B1 (ATPase Na+/K+ transporting subunit beta 1): enables, IGI with UniProtKB:P05023 (has input ATP1A1) PMID:18052210; IDA (occurs in kidney outer medulla cell; occurs in renal medulla) PMID:18075585; IEA

Genes annotated directly: enables, IEA (6):
- CLTRN (collectrin, amino acid transport regulator)
- WNK3 (WNK lysine deficient protein kinase 3)
- ACE2 (angiotensin converting enzyme 2)
- HFE (homeostatic iron regulator)
- PDZK1 (PDZ domain containing 1)
- ATP1B2 (ATPase Na+/K+ transporting subunit beta 2)

Further genes annotated to more specific terms (12):
- AKAP9 (A-kinase anchoring protein 9)
- ARFGAP2 (ADP ribosylation factor GTPase activating protein 2)
- CACHD1 (cache domain containing 1)
- LRRC26 (leucine rich repeat containing 26)
- LRRC3 (leucine rich repeat containing 3)
- LRRC38 (leucine rich repeat containing 38)
- LRRC3C (leucine rich repeat containing 3C)
- LRRC52 (leucine rich repeat containing 52)
- LRRC55 (leucine rich repeat containing 55)
- RANGRF (RAN guanine nucleotide release factor)
- SMDT1 (single-pass membrane protein with aspartate rich tail 1)
- STING1 (stimulator of interferon response cGAMP interactor 1)

Identifier: GO:0141109
Parent terms: is a molecular function activator activity; is a transporter regulator activity
Child terms with annotated genes: channel activator activity (12)
